microRNA set: Highly expressed in Endothelial cell aortic
Species: Mus musculus
Database: miEAA, Cellular miRNAome Highly expressed mature

microRNAs (14):
- mmu-let-7c-5p
- mmu-let-7f-5p
- mmu-let-7i-5p
- mmu-miR-100-5p
- mmu-miR-10a-5p
- mmu-miR-10b-5p
- mmu-miR-126a-3p
- mmu-miR-126a-5p
- mmu-miR-181a-5p
- mmu-miR-21a-5p
- mmu-miR-22-3p
- mmu-miR-26a-5p
- mmu-miR-30a-5p
- mmu-miR-92a-3p
